# HCC1954 BREAST

Organism: Homo sapiens
Source: Enrichr library Cancer Cell Line Encyclopedia
Set type: genes highly expressed in a cancer cell line relative to other lines
Resource: https://portals.broadinstitute.org/ccle/home

Genes (83):
ZNF346, GSDMB, CEP72, RAD21, IL22RA2, ERBB2, FMO9P, RLN1, MIEN1, CAPN13, NDUFS6, S100A8, PGAP3, GRB7, RASL11A, EXOC3, PLEKHS1, TDRD1, IDO1, KRT15, MUC3A, LTO1, KLK8, MUCL1, FAM209B,
FMO3, RHBDL2, GRAMD2A, ORMDL3, CYP4B1, PGGT1B, ZG16, LBP, TRPV6, FGG, ABRA, DHRS9, CXCL17, EMC2, CLDN8, BPIFB1, MAPK9, LOC100507516, RARRES1, LOC100288123, TTC39B, FAM9C, INTS8, KRT81, LOC157381,
RNASE7, CLPTM1L, GSDMC, VTCN1, ACE2, STEAP4, PHEX, TCAP, CDC37L1, LOC285943, CLCA2, LOC100507642, BMP3, CYP4Z1, BRD9, TNNI2, KLK5, TRIP13, ALOX15, NRAD1, PEX11A, CATSPERB, MRPL36, STARD3, CASP14,
PMCHL2, GLYATL2, OR2L1P, GGT6, TRIM41, ASIC5, LINC02961, PRSS27
